# bis(5'-adenosyl)-hexaphosphatase activity

Organism: Mus musculus
Source: Gene Ontology annotations
Aspect: molecular function
Evidence codes: IEA electronic annotation; ISO sequence orthology

Catalysis of the reaction: P1-P6-bis(5'-adenosyl) hexaphosphate + H2O = AMP + adenosine 5'-pentaphosphate.

Genes annotated directly (2):
- Nudt10 (nudix hydrolase 10): enables, IEA; ISO
- Nudt11 (nudix hydrolase 11): enables, IEA; ISO

Identifier: GO:0034431
Synonyms: AP(6)A hydrolase activity; AP-6-A hydrolase activity; AP6A hydrolase activity; diadenosine 5',5'''-P1,P6-hexaphosphate hydrolase activity
Parent terms: is a pyrophosphatase activity
